Carotid Artery Injuries
Homo sapiens, Rat Genome Database disease ontology annotations

Damages to the CAROTID ARTERIES caused either by blunt force or penetrating trauma, such as CRANIOCEREBRAL TRAUMA; THORACIC INJURIES; and NECK INJURIES. Damaged carotid arteries can lead to CAROTID ARTERY THROMBOSIS; CAROTID-CAVERNOUS SINUS FISTULA; pseudoaneurysm formation; and INTERNAL CAROTID ARTERY DISSECTION. (From Am J Forensic Med Pathol 1997, 18:251; J Trauma 1994, 37:473)

Identifier: DOID:9006182
Synonyms: Carotid Arteriopathies, Traumatic; Carotid Artery Injury; Carotid Artery Trauma; Carotid False Aneurysm; Carotid False Aneurysms; Carotid Pseudoaneurysm
Parent terms: is a carotid artery disease; is a Cerebrovascular Trauma; is a Arterial Injury
Evidence codes: IMP mutant phenotype; ISO sequence orthology

Genes annotated directly (71):
- MIR223 (microRNA 223): ISO PMID:26065992
- AGER (advanced glycosylation end-product specific receptor): ISO PMID:21680901
- IL1RN (interleukin 1 receptor antagonist): IMP PMID:12754378
- CSF3 (colony stimulating factor 3): ISO PMID:15385271
- MIR145 (microRNA 145): ISO PMID:19542014
- POSTN (periostin): ISO PMID:15514205
- NOS3 (nitric oxide synthase 3): treatment, ISO PMID:29207649
- MMP2 (matrix metallopeptidase 2): ISO PMID:9327785
- CCN2 (cellular communication network factor 2): ISO PMID:19570811
- MAP3K5 (mitogen-activated protein kinase kinase kinase 5): ISO PMID:14638553
- NOTCH1 (notch receptor 1): ISO PMID:11971902
- TAGLN (transgelin): ISO PMID:34694145
- CCNA2 (cyclin A2): ISO PMID:18667424
- PPARG (peroxisome proliferator activated receptor gamma): treatment, ISO PMID:19339015
- SERPINE1 (serpin family E member 1): ISO PMID:25617690
- PTGIS (prostaglandin I2 synthase): treatment, IMP PMID:9933282; ISO PMID:10073980; ISO PMID:10536678; 1 more
- CFLAR (CASP8 and FADD like apoptosis regulator): disease progression, ISO PMID:10623660
- ITGAV (integrin subunit alpha V): ISO PMID:9622270
- CSF1R (colony stimulating factor 1 receptor): ISO PMID:27135205
- PTPN11 (protein tyrosine phosphatase non-receptor type 11): ISO PMID:12117720
- TGFBR1 (transforming growth factor beta receptor 1): ISO PMID:9622270
- MMP9 (matrix metallopeptidase 9): ISO PMID:9327785
- PLAT (plasminogen activator, tissue type): ISO PMID:8343497
- SLIT2 (slit guidance ligand 2): ISO PMID:26841069
- PCNA (proliferating cell nuclear antigen): ISO PMID:25751394
- HP (haptoglobin): ISO PMID:19012726
- FOXO3 (forkhead box O3): ISO PMID:15662024
- SP1 (Sp1 transcription factor): ISO PMID:18258854
- CCL2 (C-C motif chemokine ligand 2): treatment, IMP PMID:12223446; ISO PMID:15353495
- ITGB3 (integrin subunit beta 3): ISO PMID:17868879; ISO PMID:9622270
- JAG1 (jagged canonical Notch ligand 1): ISO PMID:21330605
- NONO (non-POU domain containing octamer binding): ameliorates, ISO PMID:33626912
- GC (GC vitamin D binding protein): ISO PMID:21416056
- PARP1 (poly(ADP-ribose) polymerase 1): ISO PMID:15044192
- MMP3 (matrix metallopeptidase 3): ISO PMID:9327785
- HEY1 (hes related family bHLH transcription factor with YRPW motif 1): ISO PMID:11971902
- PCSK5 (proprotein convertase subtilisin/kexin type 5): ISO PMID:12649739
- IGF1 (insulin like growth factor 1): ISO PMID:12490968
- ACTA2 (actin alpha 2, smooth muscle): ISO PMID:25751394
- DUSP1 (dual specificity phosphatase 1): ISO PMID:9546380
- GP6 (glycoprotein VI platelet): treatment, IMP PMID:18566102
- IGF1R (insulin like growth factor 1 receptor): treatment, ISO PMID:17606126
- PDGFD (platelet derived growth factor D): ISO PMID:18258854
- NOTCH2 (notch receptor 2): ISO PMID:11971902
- TGFB3 (transforming growth factor beta 3): ISO PMID:9622270
- MYH9 (myosin heavy chain 9): ISO PMID:11003588
- HEY2 (hes related family bHLH transcription factor with YRPW motif 2): ISO PMID:11971902
- CBL (Cbl proto-oncogene): ISO PMID:18663086
- SCGB1A1 (secretoglobin family 1A member 1): ISO PMID:11107082
- PTPN1 (protein tyrosine phosphatase non-receptor type 1): ISO PMID:10807732; ISO PMID:15271661 | exacerbates, ISO PMID:16373608
- HDAC4 (histone deacetylase 4): ISO PMID:19389706
- H19 (H19 imprinted maternally expressed transcript): ameliorates, ISO PMID:34487706
- ALOX12 (arachidonate 12-lipoxygenase, 12S type): ISO PMID:16118253
- SPON2 (spondin 2): ISO PMID:25751394
- IL18 (interleukin 18): ISO PMID:16864728; ISO PMID:19955748
- ROBO1 (roundabout guidance receptor 1): ISO PMID:26841069
- KLF4 (KLF transcription factor 4): ameliorates, ISO PMID:29127880
- PPARGC1A (PPARG coactivator 1 alpha): ISO PMID:22892143 | treatment, ISO PMID:19553562
- NOTCH3 (notch receptor 3): ISO PMID:11971902
- RANGAP1 (Ran GTPase activating protein 1): ISO PMID:24988324
- TGFBR2 (transforming growth factor beta receptor 2): ISO PMID:9622270
- SERPINF1 (serpin family F member 1): treatment, IMP PMID:17525281
- TGFB1 (transforming growth factor beta 1): ISO PMID:9622270 | treatment, ISO PMID:30066831
- SMAD3 (SMAD family member 3): treatment, ISO PMID:30066831
- ACVR1 (activin A receptor type 1): ISO PMID:9622270
- ICAM1 (intercellular adhesion molecule 1): ISO PMID:20368503
- AGTR1 (angiotensin II receptor type 1): treatment, ISO PMID:9918604
- MYC (MYC proto-oncogene, bHLH transcription factor): ISO PMID:22546228 | treatment, ISO PMID:23178522
- TFPI2 (tissue factor pathway inhibitor 2): ISO PMID:20537494
- CARMN (cardiac mesoderm enhancer-associated non-coding RNA): ISO PMID:34694145
- HEYL (hes related family bHLH transcription factor with YRPW motif like): ISO PMID:11971902
